Decreased corneal diameter
Homo sapiens, Enrichr library DisGeNET

Set type: genes associated with a disease
Resource: https://www.disgenet.org

Genes (73):
ADAMTS18, B3GLCT, B9D1, B9D2, BCOR, BEST1, BMP4, CC2D2A, CEP290, CHST14, CRYAA, CRYBA4, CRYBB1, CRYBB2, CRYGC, CRYGD, CSPP1, CTDP1, DEAF1, ERCC6, FANCB, FLI1, FLII, FOXE3, FOXL2,
GJA1, GJA8, HDAC8, HMGB3, HMX1, HSPG2, IQSEC2, JAG1, KMT2A, LMX1B, MAF, MAPRE2, MED25, MIR184, MKS1, NAA10, NHS, NIPBL, OTX2, PITX2, PITX3, PLK4, PLOD1, RAB18, RAB23,
RAB3GAP1, RAB3GAP2, RAD21, RAI1, RECQL4, RPGRIP1, RPGRIP1L, SC5D, SETD5, SLC16A12, SMC1A, SMC3, TBC1D20, TBX15, TCTN2, TENM3, TMEM107, TMEM216, TMEM231, TMEM67, UBE3B, WDPCP, WNT3
